IL10RB (Homo sapiens): relations recorded in curated interaction databases

IL10RB interacts with ATG16L1 (BioGRID) [PMID 35311452]; CTLA4 (BioGRID) [PMID 33961781]; CTNNB1 (BIND) [PMID 15304487]; DENND4A (BIND) [PMID 14980218]; E2F4 (BIND) [PMID 15525513, 15782160]; ESR1 (BIND) [PMID 15304487, 15345050, 16009131]; FOXA1 (BIND) [PMID 16009131]; H3-4 (BIND) [PMID 15680324]; H4C1 (BIND) [PMID 15345777]; H4C11 (BIND) [PMID 15345777]; H4C12 (BIND) [PMID 15345777]; H4C13 (BIND) [PMID 15345777]; H4C14 (BIND) [PMID 15345777]; H4C15 (BIND) [PMID 15345777]; H4C16 (BIND) [PMID 15345777]; H4C2 (BIND) [PMID 15345777]; H4C3 (BIND) [PMID 15345777]; H4C4 (BIND) [PMID 15345777]; H4C5 (BIND) [PMID 15345777]; H4C6 (BIND) [PMID 15345777]; H4C8 (BIND) [PMID 15345777]; H4C9 (BIND) [PMID 15345777]; HEATR6 (BIND) [PMID 16009131]; IFNL2 (HPRD) [PMID 12469119]; IFNL3 (HPRD) [PMID 12469119].
IL10RB interacts with IL10 (IntAct/DIP/HPRD) [PMID 9312047, 11485736, 12513909, 20462497]; IL10RA (BioGRID/HPRD) [PMID 9312047]; IL22 (IntAct/DIP/BioGRID/HPRD) [PMID 10875937, 12513909, 20462497]; IL22RA1 (IntAct) [PMID 15120653]; IL22RA2 (IntAct) [PMID 15120653]; MAX (BIND) [PMID 12808131]; MED1 (BIND) [PMID 15989967]; MED11 (BIND) [PMID 15989967]; MED19 (BIND) [PMID 15989967]; MED21 (BIND) [PMID 15989967]; MED25 (BIND) [PMID 15989967]; PADI4 (BIND) [PMID 15345777]; POLR2A (BIND) [PMID 15899964, 16009131]; RBL2 (BIND) [PMID 15525513]; RIGI (BioGRID) [PMID 32513696]; SP1 (BIND) [PMID 14980218]; TAF1 (BIND) [PMID 15899964]; TP53 (BIND) [PMID 14980218]; UCN2 (HPRD) [PMID 11416224]; UCN3 (HPRD) [PMID 11416224].
IL10RB is in a complex with IFNL1 (IntAct) [PMID 14681455, 30936491]; IFNL2 (IntAct) [PMID 14681455, 30936491]; IFNL3 (IntAct) [PMID 14681455, 30936491]; IFNL4 (IntAct) [PMID 14681455, 30936491]; IFNLR1 (IntAct) [PMID 14681455, 30936491]; IL10RA (CORUM) [PMID 9312047, 10851054, 15561601]; JAK1 (IntAct) [PMID 10433356, 10851054, 12039028, 14681455, 15541651, 30936491]; TYK2 (IntAct) [PMID 10433356, 10851054, 12039028, 14681455, 15541651, 30936491].